Set: cntn1
Organism: Homo sapiens
Source: Harmonizome dataset GeneRIF Biological Term Annotations
Set type: biological term
Association: gene-biological term associations from literature-supported statements describing functions of genes
Measurement: association by literature curation
contactin 1. The protein encoded by this gene is a member of the immunoglobulin superfamily. It is a glycosylphosphatidylinositol (GPI)-anchored neuronal membrane protein that functions as a cell adhesion molecule. It may play a role in the formation of axon connections in the developing nervous system. Multiple alternatively spliced transcript variants encoding different isoforms have been found for this gene. [provided by RefSeq, Dec 2011] (NCBI Entrez Gene Database, 1272)

Genes (3):
PTPRZ1 CNTN1 VEGFC
